# AGGGCAC

Organism: Sus scrofa
Source: miEAA, miRBase Seed family mature

microRNAs (1):
- ssc-miR-7139-3p
